Organism: Schizosaccharomyces pombe
Source: Gene Ontology annotations
Aspect: biological process
Evidence codes: IBA biological aspect of ancestor; ISO sequence orthology

Genes annotated directly (1):
- sbp1 (Ran GTPase-binding protein Sbp1): involved in, ISO

Genes annotated directly: involved in, IBA (8):
- nup189 (nucleoporin Nup98 and Nup96)
- nup155 (nucleoporin, WD repeat Nup155)
- rae1 (nucleoporin Rae1)
- msn5 (karyopherin)
- nup124 (nucleoporin Nup124)
- nup146 (nucleoporin, WD repeat Nup146)
- nsp1 (nucleoporin Nsp1)
- nup184 (nucleoporin Nup184)

Further genes annotated to more specific terms (41):
mog1, cbc1, gle1, mlo1, spi1, tho2, elf1, cbc2, sac32, tho5, hrb1, iws1, tho1, nup82, nup120, dss1, nup107, dbp5, mex67, nup60, alm1, los1, sus1, nup132, nup211,
pci2, sac3, npp106, ppk3, tho3, nup131, crp79, uap56, nup97, tho4, tho7, nxt1, acr1, mep33, kap113, nup85

GO term: RNA export from nucleus
The directed movement of RNA from the nucleus to the cytoplasm.
Identifier: GO:0006405
Synonyms: RNA export from cell nucleus; RNA export out of nucleus; RNA transport from nucleus to cytoplasm; RNA-nucleus export
Parent terms: is a RNA transport; is a nuclear export
Child terms with annotated genes: mRNA export from nucleus (40); tRNA export from nucleus (4)
